# tertiary branching involved in mammary gland duct morphogenesis

Organism: Mus musculus
Source: miEAA, miRPathDB GO Biological process mature

microRNAs (2):
mmu-miR-664-3p, mmu-miR-503-5p
